ZFP62 (ZFP62 zinc finger protein)
Homo sapiens, ChEA3 tissue library, fibroblast

Content: genes co-expressed with the factor in samples of this tissue

Co-expressed genes (300):
AC133551.1, TP53TG3C, TP53TG3F, ZNF732, E2F6P1, RP11-417D4.1, RP11-1007J8.1, TP53TG3B, RP11-368M16.5, RP11-530A18.1, NPM1, QRSL1P3, KLHL23, RP11-175P13.3, NUP155, HLTF, STARD7, ZNF146, GRIP1, SET, EEF2K, DCP2, RPL29P28, RFC1, RP11-293D9.2,
NAP1L1, RP11-588D3.1, RSPH4A, TAGAP, ZNF589, RP11-166J5.1, GINS1, CEP57, PTH2, TAF2, RP11-1348G14.7, DNAJC19P6, FUBP1, RP11-340E6.1, SP4, TICRR, HSPD1, GRK3, FAM169A, KNTC1, CDC25A, POLA1, RP5-862P8.2, MBTD1, ZNF714,
ZNF121, RP11-382A20.1, CCDC138, EPB41L4B, AC023491.2, RBM27, ABCB7, GINS3, CDC7, EPB41, HOOK1, ZNF311, ORC3, CHD7, NUP205, RP11-255H23.2, BTAF1, JMJD1C, EXO1, RPS15A, VWDE, LIN28B, RP11-339B21.8, LDHB, RP11-810H18.1,
ALMS1, ZNF649, AGTPBP1, WNK3, BRD7P5, SCML2, STRBP, ZCCHC7, CIPC, CKMT1A, RPL5, DUSP16, CCNJ, G3BP1, CKMT1B, PAXBP1, PARP16, ZNF711, USP37, PSIP1, RPS6, CBX5, LRBA, ATL2, PRR14L,
MSH2, U2SURP, ESRP1, SINHCAF, HSP90AB1, B4GALT6, NKRF, CKAP5, XRCC5, USP44, POU2F1, ZNF525, TET1, NSUN7, LARS1, ZBTB11, NSD1, GPR27, LRRC18, PTBP3, PALS2, RP11-146F11.4, NASP, FGF11, TASOR,
PPP1CC, P2RY1, ZNF718, SUPT16H, DDX18, HNRNPU, USP9X, ZNF417, PTCD3, GART, LTA4H, CSE1L, RP11-420B22.2, MTA3, DDX17, GABRB3, AFDN, CRIP3, ANAPC1, L1TD1, PLEKHA8, WRN, LRRC8B, PAICS, SEPHS1,
PRKX, RP11-210K20.6, PRR30, ZDBF2, CXADR, RP11-995C19.2, CEP70, ADNP2, RP3-509L4.3, BUD13, HSD17B4, RFX7, EIF4B, PHLPP1, ZNF204P, RESF1, FGFR2, DNAJA1P4, RP11-290D2.5, AASS, RP3-419C19.2, KDM1A, ZNF678, DENND11, IGF2BP1,
PCDH11X, ZNF770, NR6A1, TMED8, TP53TG3, AC011753.6, RPL35AP32, MYO5C, POLR3G, RP11-403I13.9, CCNG1, ZFP42, XPO1, HAUS6, GCNT2, LCK, NDC1, PLS1, GMPS, ZNF681, G2E3, ZBTB44, ADAM22, SMARCC1, PHF3,
CTD-2244C20.1, INPP5F, JADE1, EIF4EBP2, ZBTB24, SORL1, F11R, RP11-382A20.3, PHC1, PROM1, MUCL3, SERINC5, TRIM71, ICE1, JPH1, CECR2, RP11-798G7.4, TOP2B, CTH, UNG, LRATD2, PPM1B, RACK1, CDCA7L, PIK3C2A,
FOXN2, DCAF16, NKAIN1, IDH1, ZNF738, LRPPRC, SRSF10, LRIG2, TMEM74B, SMCO2, BICDL2, RP6-99M1.1, FNBP1L, OGA, ADGRV1, GRID2, TRIM24, ORC1, MAL2, AIF1L, RPRD1A, RRP1B, SIGLEC6, B3GAT1, LIN28A,
ADD2, DGKK, PRKD3, SALL2, CNOT1, CHML, CACNB2, CSTF3, PANK3, ZNF195, TAF4B, HMGCR, TTC9, PRELID3BP6, BLM, IQGAP2, TC2N, RPL30, HMGB3, C2orf66, RPL4, IGF2BP3, NUP107, METTL15P3, SNX5,
CTC-326K19.6, RP5-967N21.7, RPL9, TUNAR, SORD, CRIPTO, PPAT, PMS1, RP11-158M2.6, ARL5B, MSH6, N4BP2, ESCO1, SNRPN, AGPAT5, RP11-22B23.2, MCM10, CAMKV, HIC2, ZNF462, SMARCA5, RAPGEF6, AL161905.1, EMX1, CTB-113I20.1
